TG(20:2n6/18:3(9Z,12Z,15Z)/20:4(5Z,8Z,11Z,14Z))
Homo sapiens, Harmonizome dataset HMDB Metabolites of Enzymes

Link: http://www.hmdb.ca/metabolites/HMDB53565
Set type: metabolite
Association: protein-metabolite associations by manual literature curation
Measurement: association by literature curation

Genes (34):
PNLIPRP2, PNPLA3, CPT1A, LIPC, LIPG, APOC3, CPT1B, CD36, LIPA, MGLL, MOGAT3, DGAT2, CES1, MOGAT2, P4HB, DGAT1, PNPLA4, SLC27A1, MTTP, APOE, CEL, APOA1, PNLIP, PLB1, CPT2,
APOA4, PNLIPRP1, MOGAT1, APOA5, LIPF, CETP, LPL, LIPE, APOB
